Organism: Homo sapiens
Source: Enrichr library huMAP
Set type: proteins that physically interact with the named protein or belong to its complex
Resource: http://proteincomplexes.org/

Genes (14):
MRPL38, MRPL54, MRPL52, MRPL53, MRPL21, MRPL34, MRPL9, MRPL32, MRPL58, MRPL43, MRPL47, MRPL4, MRPL19, MRPL28

Set: MRPL12
